Phenotype: caudal fin lower lobe
Species: Danio rerio
Database: ZFIN single-gene phenotypes, by affected structure or process
Description: Surface structure that is the ventral portion of the caudal fin.
Identifier: ZFA:0001605
Synonyms: caudal fin ventral lobe
Parent terms: is a anatomical entity; is a surface structure; part of caudal fin
Aspect: zebrafish anatomy

Genes whose perturbation gives this phenotype (4):
- acvr1l (activin A receptor, type 1 like): (mislocalised) acvr1l<m100/m100> (AB) ZDB-PUB-970210-6
- hoxc13a (homeobox C13a): (decreased distance caudal fin upper lobe) hoxc13a<udc5/+> ZDB-PUB-240120-4
- htra1a (HtrA serine peptidase 1a): (absent) WT + MO1-htra1a ZDB-PUB-120907-8
- parvaa (parvin, alpha a): (rough) parvaa<hi1320Tg/hi1320Tg> ZDB-PUB-040708-1
